CHP-212
Homo sapiens, Harmonizome dataset GDSC Cell Line Gene Expression Profiles

Set type: cell line
Association: gene-cell line associations by differential expression of gene across cell lines
Measurement: gene expression by microarray

High expression (127):
NOL11, TRPA1, C1D, NME1, MRPS7, TRIB2, NANOG, CDH10, DYNLT1, RET, PSMC5, SMARCE1, GINS3, ADAMTS3, GNAT3, GAL, CHODL, LGR5, SPAG9, SLC5A7, TBX2, LGI1, DHX40, CRH, SLC6A5,
CSTF2T, COX11, SLC35B1, KLHL20, LRBA, HAS2, SUMO4, DDX42, CD36, AMZ2, NPY, CERK, DDX1, MEIS2, EPHA3, VEGFD, OBP2A, HAND2-AS1, MYCN, SUSD5, PRKCA, KCTD3, TLK2, NKX3-1, CUL1,
KIAA0087, MAB21L2, TRIO, GSTT2, COIL, SCN9A, CBX1, HOXD4, PIK3C2G, CHRNA3, CHRM2, SMAD1, LPO, CDK2AP1, RELN, HGF, DDX5, NPR1, PTRH2, MAB21L1, PLAC1, USP6, KATNB1, NAE1, UTP18,
TENM4, MAN1A1, MED13, BRCA1, SAP30BP, TLE4, TMT1A, NUP85, IGF2, PHOX2B, PPM1D, RGL1, LRRC59, AASDHPPT, PPP1R13B, RRP15, NPEPPS, ANGPT1, ACADL, MYCNOS, TLX2, RAD51C, OTC, RPS6KB1, CCDC47,
ADAMTS5, GPR50, HOXD9, PCDH9, SPRY2, TRIM9, IGF2-AS, PPBPP2, JPT1, DDX46, ZBTB18, SNF8, AMBN, NETO2, WT1-AS, TMEM100, GPS1, FLT1, FAT4, PLPP1, ANK2, CHRNA5, SPHAR, PKIA, PRKAR1A,
NPY5R, MTMR4

Low expression (169):
RLF, PIGZ, CMPK1, HLA-DMB, SIX2, ZDHHC7, NRDC, KITLG, GPBP1L1, ANKRD13C-DT, PLEKHM2, MTF1, IL23A, RPS6KA1, LY96, VPS13D, SZT2, RRAGC, SRSF4, ACSL5, TRIM62, TAT, GSTA3, ZC3H12A, KLHL28,
GPR153, EFHD2, EFR3B, KIAA0319L, ANO10, WDR33, KLHL29, SYT5, SIRT2, RNF10, AHCYL1, SMURF1, TTC4, NAPG, GALNT12, TM9SF4, HDAC1, PIK3CB, MACROD1, HTATIP2, EDEM2, IL36A, APOC1, PLEKHF2, ZNF544,
NAP1L4, TAF10, PLAG1, ELOVL1, COX4I1, SLC8B1, MED18, KCNF1, VASP, TRAPPC3, TESK2, ONECUT2, TALDO1, NUP98, PIM2, CTBS, PAX2, PIR, RNF19B, H3C2, HIVEP1, ALOX15B, RTCA, HYI, ST3GAL1,
HES2, DOC2B, SFMBT1, CAP1, AP2A2, PTP4A2, PARP3, PTPN1, DNM2, MFN2, F11R, TM2D1, CSHL1, IQCC, PVR, SIGLEC8, ORAI3, CASZ1, MICA, CEP104, ZRSR2P1, LINC00869, LHX1, KLRG1, ABCD3,
ZNF106, ASPHD1, ATP6V0B, FICD, ECE1, JAK2, FAM3A, FAF1, RBM15, MYC, ARID5A, IBSP, MACF1, ZFYVE9, DDIT3, ELL3, MUC5AC, AK2, LTBP4, ZNF480, TRNAU1AP, ABL2, HOXB3, ABI3BP, RNF141,
TSHR, CBX7, SLC2A9, ZBTB33, COPG1, CEPT1, CFTR, MED8, CLMN, SDHB, BSDC1, BMP2K, OAS1, ETV7, KRT15, ME1, TMEM50A, SLC35A3, BMPER, SLC2A1, NUCB2, HIPK1, RASAL1, GRIK4, JAK1,
PPP1R15A, ERO1A, BRF1, CYP2D6, TSSC4, ADH7, TMEM40, SIX5, PDK1, IRF9, MGAT1, TMEM158, AGFG1, RAB6B, BIK, CAPZA1, IFITM1, OSGEP, PIGV
